# ZNF512 (zinc finger protein 512)

Organism: Homo sapiens
Source: ChEA3 tissue library, hematopoietic
Content: genes co-expressed with the factor in samples of this tissue

Co-expressed genes (300):
RP11-100N3.2 CTC-523E23.9 AC114737.3 ZNF783 RPL7P60 FDPSP2 PWWP2A FDPSP7 GKAP1 RP11-111F5.2 KRTAP19-1 SYNM WFIKKN1 NUS1P4 AC011225.1 CYCSP46 PLAAT5 CROCCP5 AL772307.1 OR14A16 RP11-51C14.1 RP11-416A17.1 AC087499.5 EIF4HP1 C8orf89
RP11-598O12.1 PRKCQ ABHD16A OR8D1 UBE2J1 HLA-DMB ZCCHC2 RP3-492P14.2 RP11-68D16.1 AC009245.3 RP11-17G11.1 AC073135.7 SEPTIN14P13 SEPTIN14P3 SEPT14P9 RP11-395I6.1 PSKH2 POMC RAP1AP ALG2 ZNF658B KDM1A CA8 OXT KCTD2
PKN2 CTB-60B18.23 AC068134.10 RP1-144F13.4 CGB1 RP11-167N4.4 MTND2P24 PSMC1P7 HMGB1P32 TFB1M GPS2 POLR1D RP11-58K22.2 TMOD4 SRP72P1 RP5-874C20.8 IL11RA SPRYD3 NSUN7 DPRXP4 CYP4A11 USP2 SMG8 RP11-325E14.5 NPPC
RPL7P35 RP4-725G10.4 COX4I1P1 GSTM5P1 ERCC2 AP4B1 RPS11P1 RP11-665C16.8 RP11-119D9.4 TADA1 UNGP3 RP11-18M17.1 SRRM1P3 GOLGA8S LYPD6B POLDIP3 GNPATP NECAP2 RASGRP1 CDC20P1 HNRNPUP1 DCLRE1B CYP2A7 RP11-460G11.2 C15orf62
AC004076.9 RPS11 RP11-630D6.1 CATSPERT PGM5P4 DICER1 PLN DUS2 ACAD8 GSTM2P1 RPL31P59 RFWD3 SCG3 AC073325.2 ABHD17B PEX11G CNOT2 RP11-281O15.2 POLA1 LL22NC03-84E4.8 RP11-23A22.1 CEACAMP5 OR2AG2 FEN1 RP13-150K15.1
MAGOH2P CAMKK1 PPIAP27 AC068533.7 NECAP1P1 CILK1 FTSJ1 PHB1P1 DCAF6 DAXX AL078584.1 ZNF286A HMGB1P48 CH17-260O16.1 SSX7 CDC7 TRPC4AP RP11-125F14.2 RP11-241M13.2 RP11-433P17.1 UPK1A LHX3 TRMT5 EXOSC5 USP9Y
DNAJC27 RANP4 TRIM26 MCM9 RP11-849F2.7 ZNF551 NPAP1P3 WDR19 CRYL1 MYL6P2 RP11-715I4.1 CYB561 DNAJC11 RP11-114F3.5 KMO LGALS13 OR6D1P HNRNPA1P26 RP1-290I10.2 SP140L RP11-81A22.5 CYCSP23 CDPF1 TBC1D13 SOX10
RP11-356I18.1 MRPS25 CRTC2 CEP15 RAPGEF3 RP11-546B8.3 PHKA1P1 GEN1 BOLA2B BNIP3P17 RP11-162A23.5 TMPOP2 C1GALT1P2 RHBDD2 CRYZ RPL7P38 PYROXD2 DDX10 ZPBP RP5-1059H15.1 RP11-331F4.1 SDR39U1 RP11-552O4.2 RPL7P8 HIVEP1
RP11-77P16.1 BOLA2 GAPDHP23 RP11-174O3.1 CDYL MPDU1 TIMM21 RBP3 MFNG USP13 RPL7L1P3 GLCCI1 UNG MICU2 FCF1P7 IGLVIV-59 RP11-586K12.13 PIK3R4 PARP4P2 GYG1P1 CNOT1 THAP11 ARR3 FAM110B AAMP
ALOX12P2 RP11-494M8.1 TRAF3IP2 CPSF4 RPL23AP41 OR7E100P KB-1090H4.2 TRBV25-1 RPS5 RP11-575G13.3 RP11-193H5.2 RP11-405L18.4 NUDT17 HAAO GTF2H2C_2 RP11-861E21.3 ZNF292 RPL23AP78 SESN3 C1QL2 ZNF420 COX20P1 ZNF274 RP11-366I13.3 RTL8B
GGPS1 UQCRC1 MC1R MGAT4A PRODH2 NEURL2 MTAPP2 RP11-454P7.3 EEF1GP8 RPEP3 RP11-697N18.2 RIOK1 ZNF133 RP11-407N17.2 POM121L14P DTX2P1 GOLGA8EP C8orf33 PLK1 CIAO2AP2 DCSTAMP CTA-150C2.20 PDCD4 KIF2B CASP10
PIGY PPFIA4 RP11-747H12.5 RNF146 RP11-420J11.1 CPT1A NUS1P1 SPATS2 BMP6 GPS2P1 CLK3P2 FUNDC2P4 GTF2B ZNF440 UBE2NP1 RPL35P6 C1D EMC8 GCOM1 TP53 RHBDF1P1 CTC-470C15.1 RP11-98J23.2 RP11-1099M24.8 HNRNPH1P3
